Organism: Sus scrofa
Source: Gene Ontology annotations
Aspect: biological process
Evidence codes: IBA biological aspect of ancestor; IEA electronic annotation; IMP mutant phenotype

Genes annotated directly (3):
- AZIN2 (antizyme inhibitor 2): involved in, IBA; IEA
- CDK2 (cyclin dependent kinase 2): involved in, IMP (has input CCNB1) PMID:15750306
- LOC100520618 (ornithine decarboxylase): involved in, IBA

Genes annotated directly: involved in, IEA (20):
ADGRB1, ATRAID, DAB2IP, FMN2, HMGCR, INS, MAD2L1, MAD2L2, NELL1, NOS2, PHB1, PHF20L1, PRKCG, RGP1, RIC1, RILP, SF3B3, SIRT2, TRIM40, UFSP2

Further genes annotated to more specific terms (55):
ALAD, AQP11, BAG6, CAMLG, CBX4, CCAR2, CTSA, DDRGK1, DMWD, EIF3H, FBXO32, FURIN, GIPC1, HFE, HIPK2, IL10, KAT2A, KAT2B, KLHL40, LAMP3, LOC110261265, MAP1A, MARCHF7, N4BP1, NOP53,
OGT, OPHN1, PML, PRMT6, PSEN1, PSMF1, PTPN3, RPL11, RPL23, SNCA, SNRNP70, STK33, STYX, SVIP, TAF9, TIMP1, TIMP3, TIMP4, TLK2, TRIM39, UBXN1, UCHL5, USP14, USP25, USP38,
USP5, USP7, USP8, USP9X, WAC

GO term: negative regulation of protein catabolic process
Any process that stops, prevents or reduces the frequency, rate or extent of protein catabolic process.
Identifier: GO:0042177
Synonyms: down regulation of cellular protein breakdown; down regulation of cellular protein catabolic process; down regulation of cellular protein catabolism; down regulation of cellular protein degradation; down regulation of protein catabolic process; down-regulation of cellular protein breakdown
Parent terms: is a negative regulation of catabolic process; is a regulation of protein catabolic process; is a negative regulation of protein metabolic process
Regulates: negatively regulates protein catabolic process
Child terms with annotated genes: negative regulation of low-density lipoprotein particle receptor catabolic process (1); negative regulation of membrane protein ectodomain proteolysis (6); negative regulation of proteasomal protein catabolic process (39); negative regulation of protein catabolic process in the vacuole (1); negative regulation of chaperone-mediated autophagy (3); negative regulation of ubiquitin-dependent protein catabolic process (36)
